centriolar subdistal appendage
Bos taurus, Gene Ontology annotations

A protein complex which assembles on the mother centriole during cilium formation, adjacent and proximal to a centriolar distal appendage. In human, it contains ODF2, CNTRL, NIN, CCDC120c and CCDC68.

Identifier: GO:0120103
Synonyms: subdistal appendage of basal body; subdistal appendage of centriole; subdistal appendage of mother centriole
Parent terms: is a intracellular protein-containing complex; part of cilium
Aspect: cellular component
Evidence codes: IEA electronic annotation

Genes annotated directly: part of, IEA (6):
- NIN (ninein)
- CEP170 (centrosomal protein 170)
- CCDC68 (coiled-coil domain containing 68)
- KIF2A (kinesin family member 2A)
- CNTRL (centriolin)
- CCDC61 (coiled-coil domain containing 61)
